# Amentoflavone

Organism: Homo sapiens
Source: DSigDB
Evidence: Therapeutic Target Database

Inhibitor (8):
GABRG2, GABRA1, GABRA2, XDH, GABRA3, MCL1, GABRA5, GABRB2
